GO term: peptidyl-hypusine biosynthetic process
Species: Candida tropicalis MYA-3404
Database: Gene Ontology annotations
Description: The modification of peptidyl-lysine to form hypusine, peptidyl-N6-(4-amino-2-hydroxybutyl)-L-lysine, an unusual amino acid synthesized post-translationally.
Identifier: GO:0008612
Synonyms: hypusine anabolism; hypusine anabolism from peptidyl-lysine; hypusine biosynthesis; hypusine biosynthetic process; hypusine biosynthetic process from peptidyl-lysine; hypusine formation
Parent terms: is a biosynthetic process; is a protein maturation
Aspect: biological process
Evidence codes: IEA electronic annotation

Genes annotated directly (3):
- ANB1 (translation elongation factor eIF-5A): acts upstream of or within, IEA
- CTRG_02401 (deoxyhypusine synthase): acts upstream of or within, IEA
- CTRG_06245 (eukaryotic translation initiation factor 5A): acts upstream of or within, IEA
